Organism: Caenorhabditis elegans
Source: WormEnrichr library Anatomic Associations WormBase 2018
Set type: genes associated with an anatomical structure

Genes (21):
acr-14, cat-1, cca-1, cdh-3, coq-8, dsh-1, flp-11, fntb-1, gon-1, grk-2, lin-11, nhr-60, nlp-7, pag-3, prkl-1, ptc-3, ptps-1, top-1, unc-17, unc-4, vang-1

Gene set: VC4(WBbt:0004617)
